# EGLN3

Organism: Homo sapiens
Source: Harmonizome dataset Pathway Commons Protein-Protein Interactions
Set type: interacting protein
Association: protein-protein associations from low-throughput or high-throughput protein-protein interaction data
Measurement: association by data aggregation

egl-9 family hypoxia-inducible factor 3.  (NCBI Entrez Gene Database, 112399)

Genes (37):
CHUK, HIF3A, CAPN7, SIAH2, IKBKG, SPRY2, MAGEA11, ATF4, WDR83, VHL, MAPK7, YY1AP1, THOC1, SQSTM1, HEXIM1, EGLN2, PKM, HIF1A, FKBP8, OS9, RBPMS, MTA1, MAPK6, PRPF19, UBC,
KIF2C, DGKI, ADRB2, MAPK1, AJUBA, EPAS1, LIMD1, WTIP, UBD, RB1CC1, EGLN1, IKBKB

Link: http://www.ncbi.nlm.nih.gov/gene/112399
